Organism: Homo sapiens
Source: Orphanet rare diseases and associated genes

Associated genes (3):
- BMPR1A (bone morphogenetic protein receptor type 1A): disease-causing germline mutation(s), PMID:18823382
- ENG (endoglin): candidate gene tested, (not yet assessed) PMID:17204053 PMID:18178612
- SMAD4 (SMAD family member 4): disease-causing germline mutation(s), PMID:18823382

Disease: Generalized juvenile polyposis/juvenile polyposis coli
Identifier: ORPHA:329971
Parent terms: is a Juvenile polyposis syndrome
